Set: MP_RETINA_NEOVASCULARIZATION
Species: Mus musculus
Database: MSigDB 2026.2.Mm, Mammalian Phenotype Ontology
Description: formation of new blood vessels originating from the retinal veins and extending along the inner (vitreal) surface of the retina
Exact source: MP:0008852

Members (38):
Adam15, Adam9, Angpt2, Angptl4, Anpep, Apoe, Bcl2, Bmper, Cbs, Cd82, Cdh13, Cisd2, Crb1, Dll4, F3, H2ax, Itgb3, Klhl20, Lif, Limk2, Map3k1, Mmp2, Mmp7, Mmp9, Nos2,
Nos3, Nostrin, Nrarp, Nrp1, Optc, Prph2, Ptgs2, Rock2, Rpl24, Slc4a5, Tgfa, Vldlr, Vstm4
